Organism: Caenorhabditis elegans
Source: Gene Ontology annotations
Aspect: biological process
Evidence codes: IBA biological aspect of ancestor; IDA direct assay; IGI genetic interaction; IMP mutant phenotype; NAS non-traceable author statement

Genes annotated directly (10):
- acr-2 (Acetylcholine receptor subunit beta-type acr-2): involved in, IGI with flp-1, flp-18 PMID:23658528; IMP PMID:23658528
- cha-1 (Choline O-acetyltransferase): involved in, IBA
- dkf-1 (Serine/threonine-protein kinase dkf-1): acts upstream of or within positive effect, IMP PMID:37090152
- eat-2 (Neuronal acetylcholine receptor subunit eat-2): involved in, IMP PMID:8462849
- egl-3 (Neuroendocrine convertase 2): involved in, IGI with acr-2 PMID:23658528
- snf-6 (Sodium-dependent acetylcholine transporter): involved in, NAS PMID:15318222
- snn-1 (ATP-grasp domain-containing protein): involved in, IMP PMID:16049479
- syd-2 (Liprin-alpha): involved in, IDA PMID:10517634
- unc-29 (Acetylcholine receptor subunit beta-type unc-29): involved in, IDA PMID:9221782
- unc-38 (Acetylcholine receptor subunit alpha-type unc-38): involved in, IDA PMID:9221782

GO term: neuromuscular synaptic transmission
The process of synaptic transmission from a neuron to a muscle, across a synapse.
Identifier: GO:0007274
Parent terms: is a chemical synaptic transmission
